Organism: Homo sapiens
Source: miEAA, miRTarBase mature

microRNAs (1):
hsa-miR-335-5p

microRNA set: LPAL2
